microRNA set: mesodermal cell differentiation (GO:0048333)
Species: Homo sapiens
Database: miEAA, GO Annotations mature

microRNAs (1):
- hsa-miR-145-5p
